regulation of aerobic respiration
Mus musculus, Gene Ontology annotations

Any process that modulates the frequency, rate or extent of aerobic respiration.

Identifier: GO:1903715
Parent terms: is a regulation of cellular respiration
Regulates: regulates aerobic respiration
Child terms with annotated genes: regulation of oxidative phosphorylation (27); regulation of mitochondrial electron transport, NADH to ubiquinone (6)
Aspect: biological process
Evidence codes: IEA electronic annotation; IMP mutant phenotype; ISO sequence orthology; ISS sequence or structural similarity

Genes annotated directly (9):
- Shmt2 (serine hydroxymethyltransferase 2 (mitochondrial)): involved in, IMP PMID:29323231; IEA; ISO
- Actn3 (actinin alpha 3): involved in, IMP (happens during transition between fast and slow fiber) PMID:17828264
- Nop53 (NOP53 ribosome biogenesis factor): involved in, ISS; IEA; ISO
- Cbfa2t3 (CBFA2/RUNX1 translocation partner 3): involved in, ISS; ISO
- Vcp (valosin containing protein): involved in, IEA; ISO
- Akt1 (Akt serine/threonine kinase 1): involved in, ISO
- Ide (insulin degrading enzyme): involved in, ISO
- Trpv4 (transient receptor potential cation channel, subfamily V, member 4): involved in, IMP (occurs in adipocyte) PMID:23021218
- Arl2 (ADP-ribosylation factor-like 2): involved in, ISS; IEA; ISO

Further genes annotated to more specific terms (26):
- Abcd1 (ATP-binding cassette, sub-family D member 1)
- Ak4 (adenylate kinase 4)
- Apoc3 (apolipoprotein C-III)
- Atp7a (ATPase, copper transporting, alpha polypeptide)
- Coxfa4l2 (cytochrome c oxidase associated subunit FA4L2)
- Dnajc15 (DnaJ heat shock protein family (Hsp40) member C15)
- Etfrf1 (electron transfer flavoprotein regulatory factor 1)
- Fmc1 (formation of mitochondrial complex V assembly factor 1)
- Iscu (iron-sulfur cluster assembly enzyme)
- Macroh2a1 (macroH2A.1 histone)
- Mlxipl (MLX interacting protein-like)
- Myc (Myc proto-oncogene, bHLH transcription factor)
- Myog (myogenin)
- Nupr1 (nuclear protein transcription regulator 1)
- Park7 (Parkinson disease (autosomal recessive, early onset) 7)
- Pde2a (phosphodiesterase 2A, cGMP-stimulated)
- Pink1 (PTEN induced putative kinase 1)
- Ppif (peptidylprolyl isomerase F (cyclophilin F))
- Rhoa (ras homolog family member A)
- Sirt3 (sirtuin 3)
- Slc25a23 (solute carrier family 25 (mitochondrial carrier; phosphate carrier), member 23)
- Slc25a33 (solute carrier family 25, member 33)
- Tefm (transcription elongation factor, mitochondrial)
- Tmem135 (transmembrane protein 135)
- Tnf (tumor necrosis factor)
- Uqcc2 (ubiquinol-cytochrome c reductase complex assembly factor 2)
